Organism: Homo sapiens
Source: miEAA, GO Annotations indirect mature

microRNAs (39):
- hsa-miR-6872-3p
- hsa-miR-215-3p
- hsa-miR-6879-3p
- hsa-miR-6877-3p
- hsa-miR-5698
- hsa-miR-15a-3p
- hsa-miR-3187-5p
- hsa-miR-6805-3p
- hsa-miR-1972
- hsa-miR-1285-3p
- hsa-miR-3652
- hsa-miR-4772-5p
- hsa-miR-543
- hsa-miR-5691
- hsa-miR-3135b
- hsa-miR-5693
- hsa-miR-6884-3p
- hsa-miR-612
- hsa-miR-532-3p
- hsa-miR-6499-3p
- hsa-miR-6773-3p
- hsa-miR-504-3p
- hsa-miR-122-5p
- hsa-miR-3622b-5p
- hsa-miR-622
- hsa-miR-5189-3p
- hsa-miR-1260a
- hsa-miR-124-3p
- hsa-miR-143-5p
- hsa-miR-6860
- hsa-miR-4486
- hsa-miR-4314
- hsa-miR-5189-5p
- hsa-miR-383-5p
- hsa-miR-6819-3p
- hsa-miR-4430
- hsa-miR-1224-3p
- hsa-miR-500b-3p
- hsa-miR-3194-3p

microRNA set: positive regulation of mitochondrial membrane permeability (GO:0035794)
